Organism: Homo sapiens
Source: Rat Genome Database disease ontology annotations
Evidence codes: IAGP association of genotype and phenotype

Genes annotated directly (1):
- PARS2 (prolyl-tRNA synthetase 2, mitochondrial): IAGP from ClinVar; IAGP from OMIM; IAGP from ClinVar PMID:25629079; 2 more

Disease: developmental and epileptic encephalopathy 75
A developmental and epileptic encephalopathy characterized by onset in the first months of life of severe refractory seizures, multifocal spikes and hypsarrhythmia on EEG, severely impaired intellectual development with inability to walk, absent speech, and hypotonia with axial hyperreflexia that has material basis in homozygous or compound heterozygous mutation in the PARS2 gene on chromosome 1p32.3.
Identifier: DOID:0112211
Synonyms: DEE75; early infantile epileptic encephalopathy 75; EIEE75; PARS2-RELATED CONDITION
Parent terms: is a early infantile epileptic encephalopathy; is a autosomal recessive disease; is a developmental and epileptic encephalopathy
